Organism: Rattus norvegicus
Source: MSigDB C2, Enrichment Map gene sets
Note: members projected from human orthologs

Genes (8):
- Snrnp70 (small nuclear ribonucleoprotein U1 subunit 70)
- Snrpa (small nuclear ribonucleoprotein polypeptide A)
- Snrpb (small nuclear ribonucleoprotein polypeptides B and B1)
- Snrpb2 (small nuclear ribonucleoprotein polypeptide B2)
- Snrpd1 (small nuclear ribonucleoprotein D1 polypeptide)
- Snrpd2 (small nuclear ribonucleoprotein D2 polypeptide)
- Snrpf (small nuclear ribonucleoprotein polypeptide F)
- Srsf2 (serine and arginine rich splicing factor 2)

Pathway: BIOCARTA_SM_PATHWAY
